Organism: Caenorhabditis elegans
Source: WormEnrichr library Anatomic Associations WormBase 2018
Set type: genes associated with an anatomical structure

Genes (142):
arrd-4 asna-1 bra-1 C33A12.4 cam-1 cank-26 ceh-13 clc-6 clhm-1 cng-1 cng-2 cng-3 cnx-1 coq-8 daf-25 daf-28 daf-37 daf-38 daf-41 daf-7 daf-8 dcar-1 dop-5 dop-6 dyf-11
dyf-2 dyf-3 efn-2 egl-43 eri-6 eri-7 flp-10 flp-21 flp-7 frpr-18 gcs-1 gcy-1 gcy-2 gcy-27 gcy-3 glp-1 gon-1 gpa-1 gpa-10 gpa-14 gpa-4 gpa-5 gpa-6 gpc-1 hlh-29
ida-1 ift-81 ins-1 ins-22 ins-26 ins-3 ins-32 ins-4 ins-5 ins-6 ins-7 ins-9 inx-18 inx-19 jbts-14 K07C11.10 kal-1 kin-29 kqt-3 lite-1 maph-9 mapk-15 mir-124 mks-5 myrf-1
ncam-1 ncs-1 nhr-69 nlp-1 nlp-14 nlp-18 nlp-24 nlp-27 nlp-5 nlp-6 nlp-7 nlp-9 nphp-1 nphp-4 npr-15 npr-17 npr-22 npr-5 nssp-62 octr-1 odr-4 odr-8 osm-10 osm-3 osm-9
pdf-1 peli-1 pnc-1 R102.2 rgs-3 selt-1.1 ser-6 sgk-1 skn-1 sma-6 snf-5 sod-5 sra-6 srd-1 srd-16 srg-36 srg-37 srg-41 srg-47 srx-43 str-2 str-3 tax-2 tax-6 tba-9
tbb-4 trak-1 trpa-1 ttbk-3 ttbk-4 ttbk-5 ttx-3 ttx-7 tub-1 tyra-2 unc-3 vab-1 wrk-1 Y55D5A.1 zig-2 zig-3 zig-4

Gene set: ASIL(WBbt:0003888)
